# PHB2

Organism: Homo sapiens
Source: Harmonizome dataset Pathway Commons Protein-Protein Interactions
Set type: interacting protein
Association: protein-protein associations from low-throughput or high-throughput protein-protein interaction data
Measurement: association by data aggregation

prohibitin 2.  (NCBI Entrez Gene Database, 11331)

Genes (1911):
PCMT1, ACAT1, TP53, SRSF9, RAVER1, PCM1, YWHAG, ZWINT, H2AJ, PITPNB, HSPB1, H3-4, MYC, CKB, IGF2BP1, SCAMP1, SMAD4, MRPS26, PPP1CC, H2BC26, PI4KA, KLC2, MTREX, ATP5PB, IGF2R,
RPL7A, PRKCD, PELP1, PEBP1, BAX, TCERG1, RALB, EXOC4, HSD17B10, CTSD, TOP2A, RPS23, HNRNPU, RPL34, SUPV3L1, HK2, IRS4, PRPF6, ADRM1, PRPF38B, CTSH, RPL24, RCN2, PPP2CA, KEAP1,
DHCR7, DBN1, SF3B1, CHD4, ITGA5, RPS13, SNX2, TUT4, RPS20, HNRNPA0, PGK1, PRKCSH, U2AF2, PPIL1, ZYX, BRCA1, KIAA2013, NDUFB10, AP2S1, EIF3L, ERAL1, AASS, RPL12, RPS21, H2AC7,
DNAJA3, ERP44, UCK2, SERINC3, AHNAK, VPS33A, M6PR, GPC6, RBM34, ITSN2, MRPS18B, KPNB1, SSBP1, PCCB, SNRPB, SCRIB, CCT3, C1QBP, ZMPSTE24, CRKL, LRPPRC, CCT5, KRT77, TMEM205, ETFA,
MRPL43, NPM1, GSK3B, PAICS, UPF2, AFDN, PDIA4, ACTN4, EPN1, CNOT11, STBD1, JAK1, YAE1, NELFCD, EIF2B5, RAP2B, EIF3A, DPM1, CHMP5, MAX, ATP2A3, HSPA4L, CLN6, SEPTIN9, MAPKAPK3,
KRT78, STX18, VARS2, CLPX, SMARCA4, CFL1, RHOT2, RPL5, MAGED1, VCP, ESD, MTA2, PPP1CB, RPL15, RPS18, PITPNA, GATAD2A, VPS28, CHCHD2, PCBP2, CNOT7, TOMM70, MCU, DNAJB11, DDX5,
SEC31A, NDUFA5, HM13, CYCS, PYGL, MRPS24, PRKAG1, ADAM10, AARS2, POTEE, ALDH1B1, SHB, FTSJ3, MRPL38, FLAD1, CDIPT, DHX16, TTLL12, ERP29, TIMM9, ERBB2, SCAP, TYMS, SCP2, SPTAN1,
NAP1L4, PRDX6, MRPS10, RCC1L, SDHA, SLC25A6, DGKQ, CNOT9, DHX36, ILF3, ARF4, PURA, ACTG2, AMPD1, CASK, MEF2A, HNRNPH1, RFC3, S100A11, CAPZA1, MTG1, PARS2, DHX30, TECR, RAC2,
URGCP, COPE, PAIP2, POTEF, RPL29, DCTN3, EGFR, NCOR1, RANBP6, MRPS18A, HOOK1, SERPINH1, VPS35, MAP1A, NDUFS8, BCAP29, KRTCAP2, ALG1, ESR1, HSPA1L, MCAT, THNSL1, MDM2, STXBP2, PSPC1,
TPM4, PNPT1, PCBP1, YME1L1, YES1, RHBDD2, ANKRD17, PCYOX1, KRT10, HP1BP3, NIPSNAP2, HBA2, MTRES1, OTUD4, PUF60, RPL10, HSPA5, PRPF31, EIF3E, PDHB, SLC25A33, PIK3C2B, OXA1L, SRSF3, H2AC14,
SMARCA5, TRAP1, IQGAP3, KRT14, AUP1, MRPL58, GOPC, FUBP1, TLN2, NUP205, UHRF1, NCAPG, CHP1, NR2F1, NSUN2, RHOA, DUT, CSNK1A1, MAP4, SIRT2, MMP2, TMED2, AP2A1, LIN7A, KRT31,
VPS36, MAP2K4, PSMB1, ARHGAP8, AGK, STT3A, KRT35, AIFM1, IGF2BP2, SEC61A1, ATL3, PDS5B, BZW1, ISCA1, DNAJA2, DNAJC7, SRP14, SF1, LGALS3BP, SAFB2, MCC, MMAB, NBR1, PTP4A1, HMGB2,
APRT, HADHB, SLC3A2, RPL23, CHMP4B, PSMB2, VPS25, STAT5B, HNRNPUL1, RPL31, CTNNB1, HNRNPAB, POLR1C, BLOC1S5, STX12, SYNJ2BP, RPL18, ALDOA, RBFA, DDX3X, RAP1A, CHCHD1, WDR48, RPS16, H1-2,
TRRAP, ERO1A, MRPL18, BAG5, MRPL45, DYNC2H1, KRT33B, RUVBL1, TOMM22, MRPL44, CLTCL1, IMMT, RBMX, ATG2A, ATM, H2AC25, DNMBP, YBX3, MRPL37, VPS29, MRPL12, NUP155, SNRPD3, SURF4, TMEM33,
STX16, TMLHE, ACSL3, MYH9, ALDH1L2, PKM, RAB5B, RPL10A, BCAP31, VCL, COG4, DGKK, ITGB4, MCM2, DDX39B, ANXA6, CSNK2B, NOA1, ALDH7A1, RANGAP1, SDCBP, HNRNPF, KIDINS220, SHMT1, TIA1,
GID8, SPCS3, FAM162A, KPNA2, RPS5, PPP3CB, EIF3I, DNAJA1, AKT1S1, DDX41, RUVBL2, YARS1, NSUN4, SDF2L1, GSTP1, HNRNPC, SLC25A5, GOSR2, C18orf32, ATG7, VPS37B, PFKP, ANXA11, ECT2, SRP9,
GUCY2F, SERBP1, COPG1, CSE1L, ATP5F1B, AKAP8L, MTA1, H4C6, H2BC15, MMGT1, MPP2, COX6B1, SRRM2, H2AC12, KIF1A, PDIA3, HDHD5, SRSF7, XPO5, PGRMC1, DHRS7, KRT75, LSM3, SUCLA2, HSPD1,
VASP, MRPS22, EPPK1, KLHL12, NAPG, STIP1, SLC25A11, MAGED2, TXLNA, MIF, CLPP, GIGYF2, PRAF2, NDUFA9, TTBK2, SNX5, ECH1, STAT3, AFP, EBNA1BP2, VCAM1, FOXK2, LONP1, PSMD6, H2BC7,
TARDBP, HDAC5, MRPS17, RNF149, DHX9, KRT9, GLUD2, COPZ1, TPR, SPECC1L, EMC1, PSMA7, FMNL1, MOV10, FLRT3, SNX4, EED, RTRAF, STRBP, KIF4A, DAD1, DDX6, SERPINB3, UBA52, ABCE1,
OSGEP, SLC25A3, STX4, KRT5, GRIPAP1, TAGLN2, G3BP1, JUP, WDR6, TJP2, TEFM, MRPL13, H2BC11, SYNE1, EPS8, UPF1, MCCC2, PLEKHA2, SLC1A5, H3-3A, RAB5C, PSMC5, CPSF7, NOM1, SEPTIN10,
RARS1, GTF3C4, SRM, SMN2, ATP5F1C, DOCK6, TUBB6, TARS2, MRPS7, OAT, PCCA, TFE3, CBL, SFN, RAPGEF2, ABCB7, MRRF, S100A9, PEF1, S100A2, PSMD11, KRT8, BAZ1A, PLA2G4B, RPUSD3,
TTN, HSPA7, NDUFV1, AIMP2, ALDH18A1, HSPA9, H2AC6, NDUFS3, RAB18, RBBP4, LRP10, MRPL51, AFG3L2, PLSCR1, H2BC14, CYB5B, TNPO1, UTP18, ANXA3, PSMC6, RPL27, XRCC6, CNN2, DDX20, DLX4,
MRPS35, OSBPL8, RPL28, MAIP1, H2BC12, HBG1, MMUT, HNRNPD, HSPA1B, RCBTB1, RFC1, GNB1, XPO7, EIF4E, PPP1CA, RHEB, PYCR1, MTOR, CHCHD3, SLC37A4, ERGIC1, UBE2NL, TUBA1A, H2AC13, PPM1A,
SDHB, ITGB1, NQO1, GBF1, RBM4B, MARCKS, FUBP3, IST1, PPIA, SNF8, ARL6IP1, TIMM10, NAT10, TIMM8A, MGME1, AURKB, TAP2, MCM5, RPL14, SF3B3, TNFAIP8, HSPA4, IFIH1, KRR1, PFN2,
RALA, PTGES3, RHOC, CD2AP, HARS2, LUC7L2, IPO8, MCCC1, SFPQ, GTF3C1, RPS4X, ENO2, DDX39A, FYCO1, FRMPD3, UNC80, SMAD2, GADD45GIP1, SNRNP70, ASAH1, MRPS34, DIAPH1, KRT85, PDCD10, MAP1S,
RPS10, ATP6V1G2, FARS2, SEC22B, MRPL40, HRNR, PTCD3, MAD2L1, RAB11FIP5, MTIF2, EHD4, EDC4, MCM7, GRSF1, AGL, VAMP8, SEPTIN8, SSR3, H2AC20, PTRH2, ILF2, YTHDF2, SLC25A18, UCHL3, RRAS2,
CLTC, AHSG, RPLP0, UBA5, SUMO2, TNS2, MRPL22, TMPO, ATP5MK, DLST, PLS1, MRPS5, ADAMTSL4, PSMA1, DHRS7B, VPS16, ZWILCH, GTPBP4, CKAP5, WDR77, TP53BP2, PCNA, PAK1IP1, SMC2, RPL19,
BET1, RBX1, ATP6V1G1, PMPCB, SLC7A5, ITGA4, ZNF638, SNX12, GNB3, KRT2, FMR1, SEC23A, NSMCE3, YWHAZ, MRPL27, VPS33B, STEAP3, PACS1, LARS1, COPA, AGO2, LIN7C, RPLP2, RBM4, DYNC1LI1,
PABPN1, SLIRP, STAT2, ONECUT1, S100A16, MRPL3, TFRC, SAFB, NUDT21, TM9SF2, RPL22, GNAS, ANXA4, HYOU1, TPM1, PDCD4, FAM91A1, LMAN2, TACSTD2, MRPS9, CTNND1, TUBB2A, NR2F2, NDUFA8, LETM1,
NUP88, DSP, PLEKHH1, MRPS28, ERRFI1, RPL30, ACTR3, VAC14, SNPH, GFAP, SRSF10, SLC30A9, VPS4A, GRPEL1, STXBP3, FASTKD2, RAB7A, KRT19, ESYT1, DES, ALDH3A2, KRT76, MYBBP1A, CD44, UBE2S,
AIDA, TSLIG3A, DLD, PPP6C, DOK1, SAMHD1, NEDD4, MRPL16, PPID, SLC25A21, TPM3, ZNG1F, TUBB3, ERLIN2, PLIN3, EXOC1, UBASH3B, YWHAB, PAXIP1, SUZ12, RPS27L, KRT80, RPL13, ARCN1, NAPA,
TTC1, RAB23, ZFYVE1, PLOD3, SLC4A5, FXR1, PIK3R2, ARHGEF10L, ESYT2, DST, MRPS30, MDH2, RPL17, ATP6V1C2, MRPL41, FOXK1, RPL36, LMO7, VDAC1, TOM1, LARP1, PRPF8, RPL37A, SNRPC, DDX28,
RPS25, MARK2, PRDX2, FLNB, MRPL49, RPN2, DNAJB1, RABEP1, ATP5F1A, RPS3, EIF2AK2, RPS24, HTT, ACP1, RPL13A, ZCCHC3, SAR1A, HNRNPA2B1, MRPL11, FLNA, SRSF4, HCFC1, TUBB, RSF1, ARF1,
FLG2, ERGIC3, ANXA5, FUS, PSEN1, CALR, HNRNPR, RAB9A, GLDC, SNRPG, MTPAP, UBE2M, TFB1M, PSMD9, ANXA7, MDN1, MRPS16, SYNGR1, CAD, APMAP, PKP2, PRORP, HIP1, EPS15L1, CDC5L,
GTPBP10, USE1, RAB35, RPL35, EPS8L3, TBC1D4, S100A14, RSU1, RPS8, RARS2, GLA, U2AF1, CLIC1, H1-10, TIMM50, PPP4R3A, ABCB1, H2BC5, CCAR1, H2BC21, TEAD3, RCC2, ATXN10, MYH8, AP2M1,
KRT3, FN1, EXOC3, DNM2, GNA11, RABGAP1, TM9SF1, ATG5, GCDH, H2BC18, ANKHD1, SMARCC1, DDX21, ACOT8, H3C15, STMN1, BASP1, MRPL14, MYO18A, KRT13, STAG1, PPA1, GALK1, DDX17, CUL9,
BUB3, EEF1B2, HSP90AA1, COMMD3, PPP2R1A, ACTN1, PYCR2, TMEM160, FH, IMPDH2, CDK2, PRRC2C, LAS1L, PTPN11, ATP6V1H, MRPS6, DIMT1, PRDX1, MRPS15, COQ8A, HGS, NUCLEOLIN, EIF2D, GNL3, HDAC1,
STARD10, SCAMP3, PIP4K2A, H2BC17, PRPF19, MRPS21, EXOC6, UNC93B1, COX6C, TIMM13, SARS2, RPL21, QPCTL, MRPL50, PGAM5, TRIM24, PLEK2, TFB2M, MTPN, DDX42, SSB, RBM39, TIMM8B, NCBP1, RPL10L,
MICOS13, SEPTIN7, GANAB, ANXA2, CKAP4, SEC62, RPL7, HIGD1A, TIAL1, CADPS2, ANAPC1, HACD3, UBAP2L, S100A8, XPO4, MBNL1, TIMM21, TSFM, PLEKHG3, POLR2E, RBMXL2, IGF2BP3, ABR, PRKAB1, SND1,
ACAD9, SNX13, PRMT5, MLF2, HNRNPA3, SNRPD1, MACF1, PKDREJ, MRPS27, ATP6V1A, HERC2, LMAN1, TIMMDC1, EMD, FGD4, ATP2A2, POLR1A, DSG4, QARS, RACK1, TIMM23, IARS1, SNRNP200, VAT1, PDS5A,
RIF1, CYC1, PDCD6IP, GP1BB, STUB1, HSD17B4, COX17, MRPL19, FANCD2, RANBP2, GPI, PPIF, NME4, ACOT11, RPL27A, TFG, MRPL4, ARHGAP35, ME2, CNOT8, HDAC3, PPP5C, TARS1, RO60, ZNF326,
NDUFS7, AP1G1, MRPL55, DNAJB2, MRPL47, DNAJC10, IQSEC1, FBL, NRAS, LGR5, DCAF7, POLDIP2, FNBP1L, EIF3D, TRUB2, GNB4, NGRN, RAB1B, LMNA, TXLNG, RIMS1, SYNCRIP, RAB17, NRBP1, TUBA1B,
CLTA, EHD1, PTMA, CCDC124, HSP90B1, ITGA2, FTO, KRT24, CTSA, DDX50, ZFPL1, SRSF6, HNRNPH2, RPS14, BOLA2, RPL23A, MRPL15, RANBP17, DNAJA4, PIN1, CSNK2A2, ZNF207, LRRC47, LANCL1, CUL3,
FTSJ1, AGO3, SRPRB, DDX47, STOM, WASL, HSPH1, SMARCC2, BCL2L2-PABPN1, CDC25B, TSR2, GOLPH3, RRP1, HAX1, FLG, ATG16L1, DDOST, RTN4, RPS9, TNPO2, RPS11, PPP2R5E, CNOT1, HEATR1, YWHAQ,
STK4, STK3, HIP1R, ARAP1, RPL35A, CIRBP, ATP5PO, NSF, RABL3, TNPO3, RC3H1, RCC1, HNRNPH3, RANBP9, KLC4, EWSR1, VIM, HSP90AB2P, RPL18A, TUFM, RPL38, DCTN2, RAB2A, GM2A, NUP93,
MRPL28, ATP5ME, ZNF703, PSMC2, XPOT, IQGAP2, PPP2R5C, SEC61B, ANXA9, MAPK14, LRRC15, RUNX3, RPL32, GLRX3, PLEC, DNAJC11, CNOT6L, STOML2, QKI, SYK, RPS6, SLC16A1, TTC4, RPS7, EEF2,
KRT71, SF3B4, ACOT9, DECR1, NIPSNAP1, GGH, RPL8, HNRNPDL, IPCEF1, WDR62, WDR5, TOMM34, RAC1, SRSF2, ACTBL2, PDXK, RIPK2, SMC4, ATP5MG, POLR2H, KRT82, NUP50, NONO, IPO7, THOC6,
UBR4, RTCB, EPHX1, GARS1, TRIM45, LRCH4, NUP214, MARS1, FXR2, SCAMP2, VTA1, ARFGEF3, POLRMT, RBM10, RPL13AP3, EEF1A1P5, HBZ, ANP32B, VAV2, FAU, EIF2B2, AP2B1, ASB17, PABPC3, CENPV,
SRSF11, SEL1L, MAPRE1, GTF2B, RAB21, FHL2, ACTB, STARD5, NFKB1, EXOC5, MAPK7, MRPS23, PMVK, ATP6V0D1, RPL36A, PRKCI, SF3B2, RPUSD4, SCO2, ECI1, GNAI2, NOC3L, MVP, BIN1, PLEKHA5,
CDC42, VPS18, H2BC13, EFTUD2, IGHG1, TUBA4A, GLG1, PTCD1, IPO5, CTTN, MGST1, MEMO1, ANK2, FANCI, CCT7, SART3, PPIH, RPA1, LAMP1, ACAP2, AAMP, MRPL1, ATAD3B, TNRC6B, CALU,
NOMO3, HNRNPK, PELO, ATP5PD, TPI1, RPL11, IQGAP1, RFC2, SNX14, DAP3, TUBB4A, ATP6V1C1, HBE1, SPCS2, MMS19, RAB11B, NIBAN2, CHTOP, CPT2, PDHA1, EPS8L2, SSR1, SNRNP27, CMSS1, DBT,
PFKL, NOP2, CNOT12, SNX3, FLNC, ST13, VDAC3, TUBA1C, YARS2, CPAP, GRWD1, CNOT10, GRB2, PSMD2, MCM3, RAB13, GDI2, ACTC1, SNRPF, PABPC1, SQOR, AHSA1, SSR4, BAG4, FKBP8,
SWAP70, ELAVL1, TAB1, SLC39A7, LYPLAL1, RPS3A, NAA15, CHD3, GAA, GNB1L, RPS6KA5, TXNDC5, ALDH2, DHX15, FBXL13, SNAP23, SRSF5, UBL5, IKBKE, LDHAL6A, TJP1, FASN, PSMD3, SMC1A, TRAF6,
EIF4A1, COXFA4, PPP1R9B, ARG1, NOP56, SNRPD2, GOLGA7, HMGA1, NME2P1, HNRNPCL1, TRIM21, TPX2, NDUFAF4, CCDC85C, MRPL39, NDUFS2, CAMK4, SNX1, AARS1, RELA, CCT8, LGALS1, PDCD6, GCN1, MRPL21,
RASL11A, RFC4, GABARAPL2, TLN1, INPPL1, UGGT1, GNAI1, HNRNPA1, NUDC, RINT1, MRPS14, GNAI3, AZGP1, CNBP, ARL8A, RPL26, S100A7, STAU1, SUN2, RHOT1, LGMN, RPS17, CAPNS1, MRM3, PPT1,
TRAFD1, COG3, FASTKD1, PRKAR2A, MAT2A, RNF185, RAD23A, CDK5, RAE1, WDR18, VARS1, MRPL20, SSRP1, PDIA6, CNOT3, PLEKHA7, MOSPD2, ANKFY1, MRPS31, CPNE3, BSG, VAPB, VIPAS39, RPL4, EIF2B4,
COX5A, PPIB, SPIN1, HSPA6, PRDX5, HSP90AA2P, CAPRIN1, ALB, EPB41, SIGMAR1, MTHFD2, ATF2, PGRMC2, NDUFA2, SLC25A10, RBM28, BLOC1S6, EIF2S1, OSBP, CCT2, LYPLA1, ECPAS, H1-4, WASF2, CNOT2,
USP7, EIF2B3, RPS15A, AHCY, TGM3, SEC24C, VAMP7, HK1, TBL2, ATAD3A, ATP1A1, FARSB, TWNK, TEX10, ATP5F1D, KRT18, MAPK8, USP15, PKP1, TRAPPC3, SRI, WBP2, DOCK5, HBG2, DICER1,
ULK3, KIF5B, SLC25A12, VDAC2, MRPL9, UBE2C, SARS1, EPAS1, CDK4, ALYREF, PTPN1, SV2A, PFDN2, MRPS11, TAF1, ELOC, PRDX3, ENO1, SCARB2, MRM1, KYAT3, PIK3R1, EXOSC3, COPB1, ATP1B3,
MRPL10, PTBP1, PLA2G4A, ENDOD1, RFT1, SMARCB1, GOLIM4, RAB8A, NUP188, RAB2B, DARS1, EXOC7, S100A10, CDK1, HSP90AB1, PUSL1, MRPS25, NDUFA13, GAPDH, RBM3, SEPTIN14, GART, UFL1, RPS12, MAPK1,
EIF4H, TNFAIP2, PPP6R3, RAB6A, PPP2CB, MCF2L, TOMM40, STX5, H2AC4, EPRS1, AKR7A2, GLYR1, XRN2, RPN1, ECSIT, RPS28, DOK7, ILKAP, RBM14, SHMT2, UQCRC2, SLC25A1, CCT4, CAB39, CANX,
LDHB, KRT7, MYO7B, CSTA, CALM1, E2F1, EPHA2, VAMP3, BAG2, IRGQ, MAP1B, H2BC9, KRT1, DNMT1, DRG1, MAP1LC3B, DYNC1LI2, ATG4B, PSME3, RPS26, DAZAP1, RPS19, STK38, TUBB1, SPAG5,
SMC3, RSL1D1, LDHA, MRTO4, DUSP3, STX17, USP9X, ZW10, NGLY1, NUDT1, CTPS1, EIF4G1, CHMP1B, SQSTM1, VPS26A, EIF3C, MLLT11, RAB10, NUP210, RPL3, PHGDH, PRPH, STON2, ACADVL, PKN2,
THEM6, TMEM109, ERLEC1, CCDC47, ACTR2, MRPL46, EPB41L2, AKT1, SNRPE, SACM1L, SYNE2, PWP1, MALSU1, RAPGEF4, APOE, MTHFD1, CPNE1, CDC42BPB, GSTK1, VTI1A, STAM, KRT6B, HDAC2, ACO2, KRT6A,
FAM186B, RPS27, LYAR, MAPK3, ETF1, OSBPL10, EEF1D, CPSF6, EEF1A1, G3BP2, C3, HLA-C, SFXN1, RPTN, KRT16, RPLP1, CAPN1, TCP1, GEMIN4, KIF2A, DLAT, MRPL24, RNF2, ARL1, STAMBPL1,
HSPA8, ATP6V1E1, SLC2A1, YWHAE, CHMP2A, SPTBN4, SEPTIN2, RAB14, PHF5A, HSPBP1, ATG3, CNPY3, TUBB2B, PDXDC1, PRPF3, MAPK8IP3, DSG1, KARS1, RMND1, DDB1, RAB19, HNRNPM, GLS, RAB33B, DNAJB8,
KLC1, SCFD2, UBC, ATXN2L, COASY, EEF1A2, PMPCA, NAA38, ASPSCR1, PFAS, NDUFS1, RPS2, STX3, EIF3K, RAP1GDS1, LRRC59, PUS1, TRIM28, TFAM, KHSRP, DYNC1H1, TMEM38B, GOSR1, PRKDC, MRPS2,
YBX1, ELMO3, SAR1B, NACA, BCCIP, RAB43, LMNB1, IRAK1, METTL17, MBD3, NEK9, ANXA1, EIF3H, MAP2K3, SFT2D3, EIF2B1, FSCN1, WDR36, MACROH2A1, ATP6V0C, RAB1A, AP3D1, EIF4B, RACGAP1, EPS15,
ASB14, EXOC8, TRMT10C, GTF3C5, SDF4, MRPL17, SPTBN1, MYOF, CLPB, ATP6V1D, VAPA, RPL36AL, DDX1, HERC5, ARF5, ACTA2, SLC25A22, EXOC2, KCNH2, SCFD1, COPB2, TRMT61A, RBBP7, CISD2, BAZ1B,
CLNS1A, LAGE3, GABARAP, PRDX4, MRPL32, SMCHD1, CS, UQCRFS1, EIF5A, VPS4B, GEMIN2, MATR3, WASHC2A, GTF3C6, H3C2, CORO1C, THOC2, CACYBP, CCDC50, AGO1, FLOT1, PARP1, ERLIN1, NTPCR, PLOD1,
WDR45, CDSN, PUM1, PTPN23, XPNPEP3, TEC, PES1, PNKD, XRCC5, CEPT1, CBX3, MACROD1, DIDO1, TMED10, SEPTIN11, TAF15, RER1, HNRNPL, SEC23B, UBL4A, TAP1, TXN, TMX1, DYNC1I2, MCM4,
TSC22D1, CDC37, HSD17B12, SNRPA, TRAPPC4, ABHD12, SPTLC1, PSMD13, TRA2A, CHCHD6, ADRB2, PHB1, RAN, AAK1, GMPS, RPL6, LYPLA2, TMC1, HADHA, MYL6, ATP5PF, PNP, HUWE1, ATP6V1B2, NDUFAF3,
ARPC3, PLEKHF2, XPO1, COLGALT1, RTN3, GIGYF1, IGF1R, SGPL1, PAFAH1B3, STAT1, USH1C, TTC9C, EEF1G, FERMT3, BLVRB, TUBB4B, CHMP1A, FKBP4, GLO1, TBC1D2B, NAP1L1, KIFC1, PSMA4, FBXO6, VSIG8,
RPSA, TOP1, UQCRC1, PDK3, PICALM, DDX18, KIF2C, AK2, AP1M2, CYB5R3, CCT6A, DDX24, PFN1, HNF4A, RASSF5, PPP2R1B, PGAM1, TBC1D15, DPF2, EIF3B, KIF20B, GPRC5A, USP8, CAP1, SGK3,
DGAT2L7P, EIF4A3, PTK2, RAB3GAP1, DOCK1, SRSF1, P4HB, PRMT1, SLC25A4, GTF3C3, CAPZB, COX4I1, SKP1, BYSL, PSMD12, GLUD1, PPP1R7, ACSM3, ASPH, LZTR1, TGM1, ELOB, FAF2, EZH2, VPS51,
CARM1, ARL2, RPL26L1, RABL6, H2BC12L, RAB11A, MYDGF, PLRG1, CCND1, RAB5A, ANKRD11, RC3H2, RABAC1, KDELR2, HSPE1, FAR1, MRPL54, CDC42EP1, STRAP, DNAJB6, H2AC19, MRPL48, EIF4G2, MDC1, KRT6C,
PABPC4, ATP5MF, SLC25A19, COPG2, H2BC3, RAP1B, SLC25A13, MYOD1, RANBP1, MRPL2, GNB2

Link: http://www.ncbi.nlm.nih.gov/gene/11331
